Organism: Canis lupus familiaris
Source: Gene Ontology annotations
Aspect: molecular function
Evidence codes: IBA biological aspect of ancestor; IEA electronic annotation; ISS sequence or structural similarity

Genes annotated directly (3):
- CNGA3 (cyclic nucleotide gated channel subunit alpha 3): enables, IEA
- CNGA1 (cyclic nucleotide gated channel subunit alpha 1): enables, IEA; ISS; IBA
- AQP1 (aquaporin 1): enables, ISS; IEA

Genes annotated directly: enables, IBA; IEA (4):
CNGB3, CNGA4, CNGA2, CNGB1

GO term: intracellularly cGMP-activated cation channel activity
Enables the transmembrane transfer of a cation by a channel that opens when intracellular cGMP has been bound by the channel complex or one of its constituent parts.
Identifier: GO:0005223
Synonyms: intracellular cGMP activated cation channel activity; intracellular cGMP-activated cation channel activity
Parent terms: is a intracellularly cyclic nucleotide-activated monoatomic cation channel activity
